Gene list: PMC3251532__F5
Species: Homo sapiens
Database: Harmonizome dataset PFOCR Pathway Figure Associations 2024
Description: The lymphocte-specific gene (A) or urine peptide (B) markers (Pathway Figure Optical Character Recognition, )
Study: PMC3251532
Link: https://pfocr.wikipathways.org/figures/PMC3251532__F5.html
Set type: pathway
Association: protein-pathway associations extracted from figures in published literature
Measurement: association by literature curation

Genes (9):
- ABCC1 (ATP binding cassette subfamily C member 1 (ABCC1 blood group))
- CCND2 (cyclin D2)
- HCCS (holocytochrome c synthase)
- MRAS (muscle RAS oncogene homolog)
- NBN (nibrin)
- PRKACA (protein kinase cAMP-activated catalytic subunit alpha)
- PTPRCAP (protein tyrosine phosphatase receptor type C associated protein)
- UCN (urocortin)
- ZNF107 (zinc finger protein 107)
